# increased size of the foregut

Organism: Xenopus laevis
Source: Xenbase phenotype annotations

An increase in the size of the foregut.

Genes whose perturbation gives this phenotype (9):
- fzd7.L (frizzled class receptor 7 L homeolog): morpholino injection PMID:23562607
- ints13.S (integrator complex subunit 13 S homeolog): morpholino injection PMID:36229431
- dvl2.L (dishevelled segment polarity protein 2 L homeolog): mRNA injection PMID:18981481
- sfrp5.L (secreted frizzled-related protein 5 L homeolog): mRNA injection PMID:18981481
- sfrp5.S (secreted frizzled-related protein 5 S homeolog): mRNA injection PMID:18981481
- fzd7.S (frizzled class receptor 7 S homeolog): morpholino injection PMID:23562607
- dkk1.S (dickkopf WNT signaling pathway inhibitor 1 S homeolog): mRNA injection PMID:18981481; mRNA injection PMID:17507400
- dkk1.L (dickkopf WNT signaling pathway inhibitor 1 L homeolog): mRNA injection PMID:18981481; mRNA injection PMID:17507400
- dvl2.S (dishevelled segment polarity protein 2 S homeolog): mRNA injection PMID:18981481

Identifier: XPO:0103727
Synonyms: enlarged foregut
